Organism: Rattus norvegicus
Source: miEAA, miRWalk GO mature

microRNAs (1):
rno-let-7d-5p

microRNA set: GO0009635 response to herbicide
